Organism: Mus musculus
Source: miEAA, MNDR precursor

microRNAs (2):
mmu-mir-295, mmu-mir-294

microRNA set: Acute myeloid leukemia
